# cellular response to electrical stimulus (GO:0071257)

Organism: Mus musculus
Source: miEAA, GO Annotations indirect mature

microRNAs (67):
- mmu-miR-105
- mmu-miR-124-3p
- mmu-miR-144-3p
- mmu-miR-148a-3p
- mmu-miR-149-5p
- mmu-miR-150-5p
- mmu-miR-152-3p
- mmu-miR-17-5p
- mmu-miR-18a-5p
- mmu-miR-19a-3p
- mmu-miR-19b-3p
- mmu-miR-205-5p
- mmu-miR-20a-5p
- mmu-miR-210-3p
- mmu-miR-214-3p
- mmu-miR-216a-5p
- mmu-miR-217-5p
- mmu-miR-21a-5p
- mmu-miR-223-3p
- mmu-miR-23a-5p
- mmu-miR-26a-5p
- mmu-miR-26b-5p
- mmu-miR-291a-3p
- mmu-miR-294-3p
- mmu-miR-295-3p
- mmu-miR-301a-3p
- mmu-miR-302a-3p
- mmu-miR-302b-3p
- mmu-miR-302d-3p
- mmu-miR-3110-5p
- mmu-miR-324-3p
- mmu-miR-335-3p
- mmu-miR-344d-3p
- mmu-miR-344e-3p
- mmu-miR-3473a
- mmu-miR-34a-5p
- mmu-miR-362-5p
- mmu-miR-365-3p
- mmu-miR-369-3p
- mmu-miR-374b-5p
- mmu-miR-410-3p
- mmu-miR-425-5p
- mmu-miR-466d-5p
- mmu-miR-466f-5p
- mmu-miR-466h-5p
- mmu-miR-466i-5p
- mmu-miR-466j
- mmu-miR-466k
- mmu-miR-466l-5p
- mmu-miR-466m-5p
- mmu-miR-466n-5p
- mmu-miR-466q
- mmu-miR-486a-5p
- mmu-miR-494-3p
- mmu-miR-499-5p
- mmu-miR-5101
- mmu-miR-5125
- mmu-miR-5127
- mmu-miR-541-5p
- mmu-miR-568
- mmu-miR-669m-5p
- mmu-miR-687
- mmu-miR-696
- mmu-miR-743a-3p
- mmu-miR-743b-3p
- mmu-miR-758-3p
- mmu-miR-9-5p
